TRBV6-5 (Homo sapiens): relations recorded in curated interaction databases

TRBV6-5 interacts with HLA-A (BIND) [PMID 10878370].